Organism: Homo sapiens
Source: miEAA, GO Annotations indirect mature

microRNAs (79):
hsa-let-7b-5p, hsa-miR-1182, hsa-miR-1207-5p, hsa-miR-1227-3p, hsa-miR-1236-5p, hsa-miR-125b-2-3p, hsa-miR-127-5p, hsa-miR-139-3p, hsa-miR-149-3p, hsa-miR-1827, hsa-miR-183-5p, hsa-miR-200c-3p, hsa-miR-218-5p, hsa-miR-29c-5p, hsa-miR-3154, hsa-miR-3176, hsa-miR-3179, hsa-miR-3190-5p, hsa-miR-3202, hsa-miR-320a-3p, hsa-miR-328-5p, hsa-miR-346, hsa-miR-34b-3p, hsa-miR-361-5p, hsa-miR-3612,
hsa-miR-365a-3p, hsa-miR-3680-5p, hsa-miR-376a-5p, hsa-miR-3922-3p, hsa-miR-3926, hsa-miR-4252, hsa-miR-4433b-3p, hsa-miR-4476, hsa-miR-4524a-3p, hsa-miR-4524b-3p, hsa-miR-4537, hsa-miR-455-3p, hsa-miR-4652-5p, hsa-miR-4704-3p, hsa-miR-4723-5p, hsa-miR-4728-5p, hsa-miR-4743-5p, hsa-miR-4760-5p, hsa-miR-4763-3p, hsa-miR-483-3p, hsa-miR-485-5p, hsa-miR-548s, hsa-miR-5698, hsa-miR-587, hsa-miR-605-3p,
hsa-miR-637, hsa-miR-642a-3p, hsa-miR-642b-3p, hsa-miR-6499-3p, hsa-miR-650, hsa-miR-6503-3p, hsa-miR-6516-5p, hsa-miR-6782-5p, hsa-miR-6785-5p, hsa-miR-6795-5p, hsa-miR-6808-5p, hsa-miR-6825-5p, hsa-miR-6835-3p, hsa-miR-6845-3p, hsa-miR-6870-5p, hsa-miR-6876-5p, hsa-miR-6883-5p, hsa-miR-6885-5p, hsa-miR-6887-5p, hsa-miR-6889-3p, hsa-miR-6893-5p, hsa-miR-7106-5p, hsa-miR-7109-5p, hsa-miR-7111-5p, hsa-miR-765,
hsa-miR-8061, hsa-miR-873-3p, hsa-miR-885-5p, hsa-miR-940

microRNA set: histone H2B deubiquitinase activity (GO:0140936)
